Lysinuric Protein Intolerance
Homo sapiens, SMPDB, Enrichment Map gene sets

Identifier: SMP0000197

Genes (31):
ATP1A1, ATP1A2, ATP1A3, ATP1A4, ATP1B1, ATP1B2, ATP1B3, ATP1B4, CLCNKA, FXYD2, NR3C2, SCNN1A, SCNN1B, SCNN1D, SCNN1G, SLC12A1, SLC12A3, SLC12A6, SLC14A2, SLC1A1, SLC22A2, SLC22A6, SLC38A4, SLC3A1, SLC3A2,
SLC6A20, SLC7A5, SLC7A6, SLC7A7, SLC7A8, SLC7A9
